# nephrogenic cord rostral part

Organism: Mus musculus
Source: Alliance of Genome Resources curated wild-type expression
Aspect: anatomical structure

Genes expressed here (2):
- Emx2 (empty spiracles homeobox 2): (TS13, RNA in situ) PMID:9453363; (TS14, RNA in situ) PMID:9453363
- Lhx1 (LIM homeobox protein 1): (TS13, immunohistochemistry) PMID:16018995

Identifier: EMAPA:37998
Parent terms: part of nephrogenic cord
